Spg4, NA
Mus musculus, singleCellBase

Papers: Sertoli cell-only phenotype and scRNA-seq define PRAMEF12 as a factor essential for spermatogenesis in Mouse
Tissue: NA

Markers, PMID 31729367 (4):
Prdm9, Ly6k, Prss50, Hormad1

Markers, PMID 31729367 (4):
- Hormad1 (HORMA domain containing 1)
- Ly6k (lymphocyte antigen 6 family member K)
- Prss50 (serine protease 50)
- Prdm9 (PR domain containing 9)
